# GOBP_REGULATION_OF_TRANSFERASE_ACTIVITY

Organism: Mus musculus
Source: MSigDB 2026.2.Mm, GO biological process

regulation of transferase activity

Members (430):
Abi1, Abi2, Abi3, Abl1, Acp4, Adar, Adarb1, Adcy10, Adcy8, Adcyap1, Adipoq, Adnp, Adora2a, Agap2, Ager, Agt, Agtr1a, Aida, Ajuba, Akap13, Akt1s1, Als2, Angpt1, Ankrd54, Apc,
Arhgef5, Arrdc3, Arrdc4, Axin1, Axin2, Banf1, Bccip, Blm, Bmi1, Bsn, C1qtnf9, Cab39, Cacul1, Calca, Camkk1, Camkk2, Capzb, Card10, Casp3, Cass4, Cav1, Cav3, Ccdc88a, Ccnb1, Ccny,
Ccnyl1, Cd300a, Cdc14b, Cdc20, Cdc25b, Cdc6, Cdk12, Cdk5, Cdk5r1, Cdk5r2, Cdk5rap1, Cdk5rap2, Cdk5rap3, Cdkn1a, Cdkn1b, Cdkn2a, Cdkn2c, Ceacam1, Cemip, Cenpe, Cep43, Cep85, Chmp6, Chp1, Chrna3,
Chrna7, Chtf18, Chtf8, Cib1, Cimap3, Cops8, Coro1c, Cox11, Cripto, Csf1, Csf1r, Csk, Cxcr2, Dab1, Dab2, Dag1, Dapk1, Daxx, Dbndd2, Ddr2, Deptor, Dlg1, Dnaja1, Dnajc3, Dnm1l,
Dok7, Drd1, Drd2, Drd5, Dscc1, Dstyk, Dtnbp1, Dtx3l, Dusp10, Dusp12, Dusp7, Dvl2, Ect2, Eef1a2, Egf, Eif4a2, Emp2, Epm2a, Epm2aip1, Epo, Erbb2, Ereg, Errfi1, Etaa1, Ezh2,
Fabp4, Fbxo5, Fbxo7, Fcer1a, Fem1a, Fem1b, Fgd2, Fgd4, Fgf1, Fgf18, Fgf2, Fgfr1, Fgr, Firrm, Flt1, Fzd4, Fzd5, Fzd8, Fzr1, Gab1, Gadd45a, Gadd45b, Gadd45g, Garem1, Gas6,
Gckr, Ggnbp2, Ghr, Gpr39, Gprc5a, Gprc5b, Gsk3b, Gskip, Gstp1, Gstp2, Hgs, Higd1a, Hipk3, Hmga2, Hmgcr, Hnf1a, Hnf4a, Hnrnpu, Hsp90ab1, Hsph1, Htr2a, Igf1, Ighe, Igtp, Il1b,
Il1rn, Il3, Il6, Ilk, Inca1, Inppl1, Ip6k2, Iqgap1, Irgm1, Irgm2, Itgb1bp1, Itgb3, Jak2, Jmjd8, Jtb, Kat2b, Kif14, Kit, Kitl, Kras, Ksr1, Large1, Lats1, Lats2, Ldb1,
Ldb2, Lep, Lilra5, Lime1, Lmo4, Lrp8, Ltf, Lyn, Mad2l1, Mad2l2, Maged1, Magi3, Map2k1, Map2k2, Map2k3, Map2k6, Map3k1, Map3k10, Map3k11, Map3k4, Map3k5, Map3k7, Map4k2, Mapk7, Mapk8ip1,
Mapk8ip3, Mastl, Mcph1, Men1, Mettl13, Mfsd8, Midn, Mllt1, Mmd, Mmd2, Mrnip, Mst1, Mst1r, Mstn, Mt3, Mtor, Nedd9, Nek10, Nek7, Nf1, Nf2, Nherf1, Nhlrc1, Nlrc5, Nolc1,
Notch2, Nox4, Npm1, Nppa, Nprl2, Nrbf2, Nrg1, Nup62, P2rx7, Pabpn1, Paqr3, Pclo, Pcp4, Pdcd10, Pdcd4, Pdgfb, Pdgfc, Pdgfrb, Pfkfb1, Pibf1, Pik3ca, Pik3cg, Pik3r5, Pik3r6, Pim1,
Pkia, Pkib, Pkig, Pkn1, Plec, Polg2, Ppia, Ppm1e, Ppp1r3f, Ppp1r3g, Ppp2r3c, Prdx3, Prkar1a, Prkar1b, Prkar2a, Prkar2b, Prkca, Prkcd, Prkcz, Prkn, Prkrip1, Prl3d1, Prlr, Prpsap1, Psen1,
Psmd10, Pten, Ptk2b, Ptk6, Ptpn1, Ptpn22, Ptpn5, Ptpn6, Ptprc, Ptprj, Pum3, Pxn, Pycard, Rap1a, Rap2b, Rap2c, Rapgef2, Rasgrp1, Rassf2, Rb1, Rbl1, Rbl2, Reln, Rfc2, Rfc3,
Rfc4, Rfc5, Rgn, Rgs14, Rhoa, Ripk1, Ripk3, Ror2, Rps2, Rps6kb1, Rtraf, Sash1, Sdc4, Sesn2, Sez6, Sez6l, Sez6l2, Sfn, Sfrp1, Sfrp2, Sfrp5, Sh3bp5, Shb, Sirt1, Slamf8,
Slc11a1, Slc1a1, Smg8, Smyd3, Snx9, Socs4, Socs5, Spatc1l, Spdya, Spdye4a, Spindoc, Spry1, Spry2, Spry4, Src, Srcin1, Stil, Stk11, Stk38, Stox1, Strada, Stradb, Syap1, Syk, Tab1,
Tab2, Taf7, Taok3, Tcl1, Tead1, Tfap4, Thy1, Tiam1, Tigar, Tirap, Tlr1, Tlr4, Tlr6, Tm9sf5, Tnf, Tnfrsf4, Tom1l1, Tpd52l1, Tpx2, Traf2, Traf4, Traf6, Trib1, Trib2, Trib3,
Trp73, Trpt1, Tsacc, Tsc1, Tsc2, Tsg101, Tspyl2, Ubash3b, Ube2s, Ucn, Unc119, Usp44, Uvrag, Vangl2, Vegfc, Vldlr, Vps25, Wdr24, Wdr59, Wee2, Wnk1, Wnk4, Wnt3a, Wnt5a, Zeb2,
Zfp36, Zfp622, Zfp91, Zfyve28, Zgpat

Exact source: GO:0051338
